# Increased Urine Glucose Level MP:0001759

Organism: Mus musculus
Source: Enrichr library MGI Mammalian Phenotype Level 4 2024
Set type: genes associated with a phenotype
Resource: http://www.informatics.jax.org/

Genes (27):
a, Agpat1, Aqp7, Cdk4, Clcn5, Crh, Dnajc3, Gdf15, Hnf1a, INS, Insr, Mafa, Lep, Lepr, Maf, Gck, Mlx, Neurog3, Rbm4b, Rhbdl2, Sim1, Slc16a10, Slc39a8, Slc5a1, Slc5a2,
Whamm, Zfp219
